# ZBTB8B (zinc finger and BTB domain containing 8B)

Organism: Homo sapiens
Source: ChEA3 tissue library, liver
Content: genes co-expressed with the factor in samples of this tissue

Co-expressed genes (300):
SAG, HNRNPA1P54, NANOG, RP11-307A17.2, ZNF506, RPS6KA5, ZNF26, ZNF527, NPFFR1, KB-1980E6.2, RP11-111M22.2, SCRG1, AC073065.3, TMEM236, NEK5, DRAXIN, ZBTB8A, SLC35E3, KAT7, PDZD7, ZNF713, RP11-124D2.7, ZBTB25, ZNF483, CHST6,
RBM22P2, ASB18, RP11-386I23.1, PGBD4, CCNB3P1, CCDC122, PPIAL4G, MGAT4C, ZNF793, ZNF70, CFAP251, LRRC74B, AICDA, SPATA17, FKBP9P1, ZNF382, ZDHHC15, MIR9-1HG, ZNF333, TCEANC2, MS4A2, ZNF492, GRAMD4P3, CCR4, NOS1,
CNR2, CRB1, KIR3DX1, RP11-10O17.1, CHST5, FAM227A, OR7D2, DISP2, C2orf81, FBXO48, ZNF347, SLC9A4, MORN3, ACOT11, MRPS17P1, DAAM1, RP11-169L17.3, LRRTM4, ATXN3, ZNF556, SLC25A48, CYP4F8, MEIOC, XKR4, TERB1,
RP11-473P24.2, RBFOX3, CCDC30, ZNF8, RASEF, SHISA9, ZNF554, MCF2L2, PCDHA9, KCNMB1, RPS20P22, RP11-586D19.1, MTRFR, RP5-1000K24.2, ZNF891, PXYLP1, ZNF101, DPPA4, LDHAL6CP, CHST12, BCAS4, SPINK9, SLC24A4, SFI1, MMACHC,
KLLN, RP11-648O15.1, HINFP, GDPGP1, PAX5, GEMIN6, FAM76A, ANKS1B, HTN1, LCLAT1, ZNF665, GSG1, KCNA7, TSPAN10, AP3B2, WDR31, PCBD2, RP11-229P13.2, KIAA1210, GPATCH2, AP006285.1, AP006285.2, OPRD1, SLC26A4, C4orf36,
AC083899.1, RP11-455G16.1, ZNF99, TCF23, HELB, ELOCP33, RP11-804M7.1, CACNA1D, PARD6B, AL023806.1, AC008686.1, ZNF268, NIFKP4, TNFRSF13C, CTD-2521M24.4, KPNA5, SUZ12P1, RP11-15G8.1, SLC60A2, PPP5D1P, RP11-113I24.1, PCDHB1, RP1-34L19.1, RP11-809N15.3, ADAMTSL3,
TRIM72, AC110926.4, SLC36A2, OLA1P3, GPALPP1, ASTN2, PCDH11X, ORC4, IZUMO2, SLC52A1, GYG2P1, OPHN1, LRRC57, RP11-354K4.1, ZSWIM1, ZC3H11D, AC091493.1, CPEB1, LMO3, AP4S1, RNFT2, PCDHA4, PIAS2, CD47, ABC7-42418200C9.1,
ZNF440, SLC7A14, CYB5R5, MOBP, EFCAB11, PCDHGA8, EMX2, ZNF716, ZNF426, GSTO2, RP11-44D5.1, ATP9B, TNRC6B, ADCY2, RP11-503N18.5, PDGFA, POU5F2, TMEM182, ELAVL3, REXO1L1P, USP8, ZNF829, ZNF652, C10orf67, ADGRD2,
ZNF100, LINC02210, ZNF397, BROX, EIF3EP2, CFAP97D1, RPS3AP46, INO80C, UNC80, RP11-484L7.1, SRGAP1, EYS, AC016712.1, RP11-350G24.2, RPL21P135, MYL10, AL049794.1, EXPH5, HMGB1P39, SLC14A2, YWHAQP5, SCUBE1, LLNLF-187D8.1, DNAL1, EFR3B,
SMAD2, TIMM50, ZNF546, LINC02898, ATP1A4, KLHL33, TBC1D8B, CDKAL1, RIPPLY3, RAD51C, HYKK, CFAP107, ZNF774, SRGAP2B, NOPCHAP1, GCM1, AC008072.1, PLEKHA3, GLRA3, FAM221A, MTCO1P25, AC004813.1, RP11-402K9.1, RP11-270M14.1, BCDIN3D,
ZC3H12D, DLEU1, C8orf34, CTD-2062F14.2, RP11-483G21.3, ST8SIA1, ACBD7, PTCHD1, GSTT4, NPAP1, LRRC37A, ODF2L, FSIP2, CTRC, CSPG4P12, AC017081.1, AC017081.3, INTU, FRK, RP4-701O16.5, SLITRK2, ZNF578, PPIL6, RP11-153M7.3, FGF13,
SHOX, RP11-570L14.1, NIBAN3, ZNF519, MTHFD2P1, AGO3, MIPOL1, KCNC4, TBR1, DDX50P1, AC074019.2, GABPB2, DDX25, RP1L1, TMEM213, HLA-DQA1, ZNF791, BAG4, KIF6, IGHVII-30-43, RP11-624J6.2, ZNF383, HAP1, INTS6, CTD-2206N4.4
